# renal water homeostasis

Organism: Rattus norvegicus
Source: Gene Ontology annotations
Aspect: biological process
Evidence codes: IEA electronic annotation; ISO sequence orthology; ISS sequence or structural similarity

Renal process involved in the maintenance of an internal steady state of water in the body.

Genes annotated directly (3):
- Wfs1 (wolframin ER transmembrane glycoprotein): involved in, IEA; ISO
- Aqp2 (aquaporin 2): acts upstream of or within, ISO | involved in, ISS; ISO
- Adcy6 (adenylate cyclase 6): involved in, ISS; ISO

Genes annotated directly: acts upstream of or within, ISO (4):
Umod, Atp6v1b1, Akr1b1, Akap11

Further genes annotated to more specific terms (11):
Sctr, Avpr2, Has2, Aqp1, Avp, Hyal2, Aqp3, Aqp7, Aqp6, Ctns, Aqp4

Identifier: GO:0003091
Synonyms: water homeostasis by the renal system
Parent terms: is a renal system process; is a multicellular organismal-level water homeostasis
Child terms with annotated genes: renal water transport (12)
